Ganglion cells, Retina
Mus musculus, singleCellBase

Subtypes: Retinal ganglion cells
Papers: Reactive microglia and IL1beta/IL-1R1-signaling mediate neuroprotection in excitotoxin-damaged Mouse retina | Conditional deletion of Des1 in the Mouse retina does not impair the visual cycle in cones | Cell-Type-Specific Complement Expression in the Healthy and Diseased Retina | Single-Cell Profiles of Retinal Ganglion Cells Differing in Resilience to Injury Reveal Neuroprotective Genes | Comprehensive analysis of a Mouse model of spontaneous uveoretinitis using single-cell RNA sequencing
Tissue: Retina

Markers, PMID 31170999 (3):
- Nefl (neurofilament, light polypeptide)
- Pou4f2 (POU domain, class 4, transcription factor 2)
- Thy1 (thymus cell antigen 1, theta)

Markers, PMID 30645148 (1):
Pou4f1

Markers, PMID 31775049 (4):
- Pou4f1 (POU domain, class 4, transcription factor 1)
- Pou4f2 (POU domain, class 4, transcription factor 2)
- Tfap2d (transcription factor AP-2, delta)
- Sncg (synuclein, gamma)

Markers, PMID 31784286 (5):
- Rbpms (RNA binding protein gene with multiple splicing)
- Pou4f2 (POU domain, class 4, transcription factor 2)
- Pou4f1 (POU domain, class 4, transcription factor 1)
- Slc17a6 (solute carrier family 17 (sodium-dependent inorganic phosphate cotransporter), member 6)
- Pou4f3 (POU domain, class 4, transcription factor 3)

Markers, PMID 31843893 (4):
Pou4f1, Sncg, Nrn1, Slc17a6

Markers, PMID 32166783 (9):
Nefm, Sncg, Pax6, Rbpms, Slc6a9, Thy1, Nefl, Pou4f1, Slc17a6

Markers, PMID 32457148 (2):
Slc17a6 Sncg

Markers, PMID 32650816 (2):
- Pax6 (paired box 6)
- Slc17a6 (solute carrier family 17 (sodium-dependent inorganic phosphate cotransporter), member 6)

Markers, PMID 31399471 (4):
Elavl4, Pou6f2, Isl1, Pou4f2
